GO term: tRNA pseudouridine(32) synthase activity
Species: Gallus gallus
Database: Gene Ontology annotations
Description: Catalysis of the reaction: uridine(32) in tRNA = pseudouridine(32) in tRNA.
Identifier: GO:0160151
Parent terms: is a tRNA pseudouridine synthase activity
Aspect: molecular function
Evidence codes: IEA electronic annotation

Genes annotated directly (1):
- RPUSD2 (RNA pseudouridylate synthase domain containing 2): enables, IEA
